positive regulation of cell cycle G1/S phase transition
Bos taurus, Gene Ontology annotations

Any signaling pathway that activates or increases the activity of a cell cycle cyclin-dependent protein kinase to modulate the switch from G1 phase to S phase of the cell cycle.

Identifier: GO:1902808
Synonyms: up regulation of cell cycle G1/S phase transition; up-regulation of cell cycle G1/S phase transition; upregulation of cell cycle G1/S phase transition
Parent terms: is a positive regulation of cell cycle phase transition; is a regulation of cell cycle G1/S phase transition
Regulates: positively regulates cell cycle G1/S phase transition
Child terms with annotated genes: positive regulation of G1/S transition of mitotic cell cycle (23)
Aspect: biological process
Evidence codes: IBA biological aspect of ancestor; IEA electronic annotation; ISS sequence or structural similarity

Genes annotated directly (6):
- CDC73 (cell division cycle 73): involved in, IEA
- PAF1 (PAF1 homolog, Paf1/RNA polymerase II complex component): involved in, ISS; IEA
- PAGR1 (PAXIP1 associated glutamate rich protein 1): involved in, IBA
- PKP3 (plakophilin 3): involved in, ISS
- SACK1D (scaffolding CK1 anchoring protein D): involved in, ISS; IBA; IEA
- TBX2 (T-box transcription factor 2): involved in, IEA

Further genes annotated to more specific terms (23):
- ADAM17 (ADAM metallopeptidase domain 17)
- AIF1 (allograft inflammatory factor 1)
- ANKRD17 (ankyrin repeat domain 17)
- CCND1 (cyclin D1)
- CCND2 (cyclin D2)
- CCND3 (cyclin D3)
- CCNE2 (cyclin E2)
- CNPY4 (canopy FGF signaling regulator 4)
- CPSF3 (cleavage and polyadenylation specific factor 3)
- EIF4G1 (eukaryotic translation initiation factor 4 gamma 1)
- FGF10 (fibroblast growth factor 10)
- KMT2E (lysine methyltransferase 2E (inactive))
- LSM10 (LSM10, U7 small nuclear RNA associated)
- LSM11 (LSM11, U7 small nuclear RNA associated)
- MBLAC1 (metallo-beta-lactamase domain containing 1)
- MTBP (MDM2 binding protein)
- RGCC (regulator of cell cycle)
- RPTOR (regulatory associated protein of MTOR complex 1)
- RRM1 (ribonucleotide reductase catalytic subunit M1)
- RRM2 (ribonucleotide reductase regulatory subunit M2)
- SASS6 (SAS-6 centriolar assembly protein)
- STIL (STIL centriolar assembly protein)
- STOX1 (storkhead box 1)
